Organism: Schizosaccharomyces pombe
Source: PomBase single-locus phenotype annotations

Genes whose perturbation gives this phenotype (1):
- gls1 (glucosidase I Gls1): gls1delta (deletion, Substance quantification) PMID:30389790

Phenotype: increased Glc3Man9GlcNAc level
A cell phenotype observed in the vegetative growth phase of the life cycle in which the amount of Glc3Man9GlcNAc measured in a cell is higher than normal. Glc3Man9GlcNAc2 is an N-glycan that is involved in post-translational modification of proteins, and consists of a branched ten-membered mannooligosaccharide containing three D-glucose residues, nine D-mannosyl residues and two N-acetylglucosamine residues.
Identifier: FYPO:0006980
Synonyms: increased G3M9 glycan level; increased Glc3Man9GlcNAc level during vegetative growth
Parent terms: is a increased polysaccharide level during vegetative growth
